negative regulation of mitotic cell cycle
Canis lupus familiaris, Gene Ontology annotations

Any process that stops, prevents or reduces the rate or extent of progression through the mitotic cell cycle.

Identifier: GO:0045930
Synonyms: down regulation of progression through mitotic cell cycle; down-regulation of progression through mitotic cell cycle; downregulation of progression through mitotic cell cycle; negative regulation of mitotic cell cycle progression; negative regulation of progression through mitotic cell cycle
Parent terms: is a regulation of mitotic cell cycle; is a negative regulation of cell cycle
Regulates: negatively regulates mitotic cell cycle
Child terms with annotated genes: mitotic cell cycle checkpoint signaling (81); negative regulation of mitotic nuclear division (30); negative regulation of mitotic cell cycle, embryonic (2); cell cycle switching, mitotic to meiotic cell cycle (2); negative regulation of mitotic cell cycle phase transition (102); negative regulation of mitotic cell cycle DNA replication (1)
Aspect: biological process
Evidence codes: IBA biological aspect of ancestor; IEA electronic annotation

Genes annotated directly (3):
- BRINP2 (BMP/retinoic acid inducible neural specific 2): involved in, IEA; IBA
- BRINP3 (BMP/retinoic acid inducible neural specific 3): involved in, IEA; IBA
- BRINP1 (BMP/retinoic acid inducible neural specific 1): involved in, IEA; IBA

Genes annotated directly: involved in, IEA (8):
ANGEL2, CDKN1B, CDKN1C, GAS1, HECA, NHERF1, PTPN3, TNF

Further genes annotated to more specific terms (120):
- NABP1 (nucleic acid binding protein 1)
- HASPIN (histone H3 associated protein kinase)
- VPS4A (vacuolar protein sorting 4 homolog A)
- INIP (INTS3 and NABP interacting protein)
- BMP7 (bone morphogenetic protein 7)
- FZD3 (frizzled class receptor 3)
- BRCA1 (BRCA1 DNA repair associated)
- CDK5RAP3 (CDK5 regulatory subunit associated protein 3)
- FOXN3 (forkhead box N3)
- DONSON (DNA replication fork stabilization factor DONSON)
- DTL (denticleless E3 ubiquitin protein ligase homolog)
- CTNNB1 (catenin beta 1)
- TEX14 (testis expressed 14, intercellular bridge forming factor)
- MAD2L1 (mitotic arrest deficient 2 like 1)
- WEE1 (WEE1 G2 checkpoint kinase)
- TIPIN (TIMELESS interacting protein)
- MUS81 (MUS81 structure-specific endonuclease subunit)
- NAE1 (NEDD8 activating enzyme E1 subunit 1)
- E2F7 (E2F transcription factor 7)
- MRE11 (MRE11 homolog, double strand break repair nuclease)
- PDIK1L (PDLIM1 interacting kinase 1 like)
- NEK11 (NIMA related kinase 11)
- HEXIM2 (HEXIM P-TEFb complex subunit 2)
- CDKN2D (cyclin dependent kinase inhibitor 2D)
- BMP4 (bone morphogenetic protein 4)
- CLSPN (claspin)
- NABP2 (nucleic acid binding protein 2)
- ZFP36L1 (ZFP36 ring finger protein like 1)
- TRIP13 (thyroid hormone receptor interactor 13)
- A0A8I3P4A2
- CHMP4C (charged multivesicular body protein 4C)
- RBM46 (RNA binding motif protein 46)
- ZNF655 (zinc finger protein 655)
- CCND1 (cyclin D1)
- PTEN (phosphatase and tensin homolog)
- INTS3 (integrator complex subunit 3)
- KANK2 (KN motif and ankyrin repeat domains 2)
- EME1 (essential meiotic structure-specific endonuclease 1)
- ATM (ATM serine/threonine kinase)
- IER3 (immediate early response 3)
- DCUN1D3 (defective in cullin neddylation 1 domain containing 3)
- LOC119877459 (checkpoint protein HUS1)
- MEIOC (meiosis specific with coiled-coil domain)
- PLK1 (polo like kinase 1)
- PLK3 (polo like kinase 3)
- UIMC1 (ubiquitin interaction motif containing 1)
- KLHL22 (kelch like family member 22)
- ORC1 (origin recognition complex subunit 1)
- BABAM2 (BRISC and BRCA1 A complex member 2)
- RAD21 (RAD21 cohesin complex component)
- A0A8I3Q402
- LOC610150 (lys-63-specific deubiquitinase BRCC36-like)
- SPDL1 (spindle apparatus coiled-coil protein 1)
- TSNAX (translin associated factor X)
- RBL1 (RB transcriptional corepressor like 1)
- SDE2 (SDE2 telomere maintenance homolog)
- FBXO5 (F-box protein 5)
- CDK1 (cyclin dependent kinase 1)
- PKMYT1 (protein kinase, membrane associated tyrosine/threonine 1)
- GTPBP4 (GTP binding protein 4)
- NBN (nibrin)
- NME6 (NME/NM23 nucleoside diphosphate kinase 6)
- BUB1B (BUB1 mitotic checkpoint serine/threonine kinase B)
- LOC100684931
- BLM (BLM RecQ like helicase)
- LOC100687713 (BUB3-interacting and GLEBS motif-containing protein ZNF207)
- APC (APC regulator of WNT signaling pathway)
- TOM1L1 (target of myb1 like 1 membrane trafficking protein)
- PRKDC (protein kinase, DNA-activated, catalytic subunit)
- RINT1 (RAD50 interactor 1)
- CHFR (checkpoint with forkhead and ring finger domains)
- ATR (ATR serine/threonine kinase)
- FANCD2 (FA complementation group D2)
- RB1 (RB transcriptional corepressor 1)
- RBL2 (RB transcriptional corepressor like 2)
- CDC7 (cell division cycle 7)
- USP44 (ubiquitin specific peptidase 44)
- RGCC (regulator of cell cycle)
- TTK (TTK protein kinase)
- ZFYVE19 (zinc finger FYVE-type containing 19)
- DACT1 (dishevelled binding antagonist of beta catenin 1)
- RAD9A (RAD9 checkpoint clamp component A)
- FUNDC2 (FUN14 domain containing 2)
- NOP53 (NOP53 ribosome biogenesis factor)
- ATF2 (activating transcription factor 2)
- MRNIP (MRN complex interacting protein)
- PITPNM1 (phosphatidylinositol transfer protein membrane associated 1)
- A0A8I3S1N2
- DLG1 (discs large MAGUK scaffold protein 1)
- ZNF830 (zinc finger protein 830)
- TAOK2 (TAO kinase 2)
- RAD17 (RAD17 checkpoint clamp loader component)
- BABAM1 (BRISC and BRCA1 A complex member 1)
- HUS1 (HUS1 checkpoint clamp component)
- GPR132 (G protein-coupled receptor 132)
- ZNF207 (zinc finger protein 207)
- PABIR3
- ETAA1 (ETAA1 activator of ATR kinase)
- GMNN (geminin DNA replication inhibitor)
- ZWINT (ZW10 interacting kinetochore protein)
- BIRC5 (baculoviral IAP repeat containing 5)
- MAD1L1 (mitotic arrest deficient 1 like 1)
- TPR (translocated promoter region, nuclear basket protein)
- IK (IK cytokine)
- BRSK1 (BR serine/threonine kinase 1)
- ZW10 (zw10 kinetochore protein)
- TICRR (TOPBP1 interacting checkpoint and replication regulator)
- ABRAXAS1 (abraxas 1, BRCA1 A complex subunit)
- ACVR1 (activin A receptor type 1)
- ZWILCH (zwilch kinetochore protein)
- CHEK2 (checkpoint kinase 2)
- FAM107A (family with sequence similarity 107 member A)
- TOPBP1 (DNA topoisomerase II binding protein 1)
- KNTC1 (kinetochore associated 1)
- A0A8I3P6F9
- CDC6 (cell division cycle 6)
- RFWD3 (ring finger and WD repeat domain 3)
- INHBA (inhibin subunit beta A)
- BUB1 (BUB1 mitotic checkpoint serine/threonine kinase)
- CDKN2B (cyclin dependent kinase inhibitor 2B)
